Gene list: BL2413 (RC3H1)
Species: Homo sapiens
Database: Harmonizome dataset NURSA Protein Complexes
Set type: protein complex
Association: protein-protein complex associations by identification of protein in complex recovered using IP-MS
Measurement: protein complex by immuno-precipitation followed by mass spectrometry

Genes (73):
ACTB, ACTG1, ACTG2, ARHGAP6, ARMC7, ATXN1L, BEGAIN, BTBD10, CAVIN1, COLGALT1, COPZ1, CSRNP1, DCD, DDX17, DDX39A, DDX5, EEF1A1, EEF1A2, ENO1, EXOSC9, FBXO30, GAPDH, GTF2I, HECTD3, HNRNPK,
HSP90AA1, HSP90AB1, HSPA1B, HSPA1L, HSPA2, HSPA5, HSPA6, HSPA8, HSPB1, IMP4, KDM5A, KIF1A, LLGL1, LOC100130283, LRRC1, LRRC8C, MAD1L1, MKI67, NEB, NOAZFP, NPM1, NUMA1, PCBP2, PDIK1L, PHGDH,
PLOD1, PLOD3, PRDX1, PTBP1, RACGAP1, RC3H1, RC3H2, RFC2, RPL11, RPS3, RUVBL2, TARDBP, TKT, TLR1, TOP2A, TPI1, TUBA1C, TUBA3E, TUBB, TUBB2A, TUBB4B, TUBB6, ZNF648
